# RNA-binding

Organism: Homo sapiens
Source: Human Protein Atlas

Genes (716):
A1CF, AARS1, AARS2, ABT1, ACIN1, ACO1, ADAD1, ADAD2, ADAR, ADARB1, ADARB2, AFF2, AGER, AGO1, AGO2, AGO3, AGO4, AHCYL1, AIMP1, AKAP1, AKAP17A, ALKBH8, ANKHD1, ANKRD17, ANXA2,
APEX1, APOBEC3B, AQR, ARC, ARGLU1, ARHGEF28, ARID5A, ATXN1, AUH, BANP, BAZ2A, BICC1, BOLL, C1D, C9orf78, CAPRIN1, CAPRIN2, CARHSP1, CASC3, CASP7, CAVIN1, CDC5L, CDKN2AIP, CELF1, CELF2,
CELF3, CELF4, CELF5, CELF6, CHTOP, CIRBP, CLUH, CNOT4, CNOT6, CNOT7, CNOT8, CNP, CPEB1, CPEB2, CPEB3, CPEB4, CPSF1, CPSF2, CPSF3, CPSF4, CPSF4L, CPSF6, CPSF7, CRYZ, CSDC2,
CSDE1, CSTF2, CSTF2T, CTU1, DAZ1, DAZ2, DAZ3, DAZ4, DAZAP1, DAZL, DCP2, DDX1, DDX10, DDX11, DDX17, DDX18, DDX19A, DDX19B, DDX21, DDX24, DDX25, DDX28, DDX31, DDX39A, DDX39B,
DDX3X, DDX3Y, DDX41, DDX42, DDX43, DDX46, DDX47, DDX49, DDX5, DDX50, DDX51, DDX52, DDX53, DDX54, DDX55, DDX56, DDX59, DDX6, DDX60, DDX60L, DGCR8, DHFR, DHX15, DHX30, DHX34,
DHX36, DHX58, DHX9, DICER1, DIMT1, DIS3, DIS3L, DIS3L2, DKC1, DNAJC17, DND1, DPPA5, DROSHA, DTD1, DTD2, DUS2, DUSP11, DXO, DZIP3, EARS2, EDC3, EIF1AD, EIF1AX, EIF1AY, EIF2AK2,
EIF2AK4, EIF2S1, EIF3A, EIF3B, EIF3D, EIF3G, EIF4A1, EIF4A2, EIF4A3, EIF4B, EIF4E, EIF4E1B, EIF4E2, EIF4E3, EIF4G1, EIF4G3, EIF4H, EIF5A, EIF5A2, EIF5AL1, ELAVL1, ELAVL2, ELAVL3, ELAVL4, ELP3,
EMG1, ENDOU, ENDOV, EPRS1, ERAL1, ERI1, ESRP1, ESRP2, EWSR1, EXD1, EXOSC1, EXOSC10, EXOSC2, EXOSC3, EXOSC4, EXOSC6, EXOSC7, EXOSC8, EXOSC9, FAM120A, FAM76B, FASTK, FASTKD2, FASTKD5, FBL,
FBLL1, FIP1L1, FMR1, FRG1, FUS, FXR1, FXR2, FYTTD1, G3BP1, G3BP2, GAR1, GEMIN5, GPKOW, GRB7, GRSF1, GTF3A, HABP4, HDLBP, HELZ2, HENMT1, HNRNPA0, HNRNPA1, HNRNPA1L2, HNRNPA1L3, HNRNPA2B1,
HNRNPA3, HNRNPAB, HNRNPC, HNRNPCL1, HNRNPCL2, HNRNPCL3, HNRNPCL4, HNRNPD, HNRNPDL, HNRNPF, HNRNPH1, HNRNPH2, HNRNPH3, HNRNPK, HNRNPL, HNRNPLL, HNRNPM, HNRNPR, HNRNPU, HNRNPUL1, HTATSF1, IFIH1, IFIT1, IFIT2, IFIT5,
IGF2BP1, IGF2BP2, IGF2BP3, IGHMBP2, ILF3, IMP3, IMPDH1, IMPDH2, IREB2, ISG20, JMJD6, KDM2B, KHDC1, KHDC4, KHDRBS1, KHDRBS2, KHDRBS3, KHSRP, KIN, KRR1, LACTB2, LARP1, LARP1B, LARP4, LARP4B,
LARP6, LARP7, LIN28A, LIN28B, LRPPRC, LSM1, LSM10, LSM11, LSM2, LSM3, LSM4, LSM5, LSM6, LSM7, LSM8, LUZP4, MAGOH, MAGOHB, MAP3K20, MARF1, MARS1, MATR3, MAZ, MBNL1, MBNL2,
METTL1, METTL14, METTL16, METTL3, MEX3A, MEX3B, MEX3C, MEX3D, MORC3, MOV10, MPHOSPH6, MRPL18, MRPL44, MRPS17, MRPS27, MSI1, MSI2, MTERF4, MTHFSD, MTPAP, MTRES1, MTRFR, N4BP1, NAF1, NANOS1,
NANOS2, NANOS3, NCBP2, NCBP3, NELFB, NELFCD, NELFE, NHP2, NICOL1, NIFK, NIP7, NOCT, NOL12, NOL6, NOL8, NOL9, NONO, NOP2, NOP9, NOVA1, NOVA2, NPM1, NR3C1, NSRP1, NSUN2,
NSUN3, NSUN4, NSUN5, NSUN6, NSUN7, NUCLEOLIN, NUDT1, NUDT16, NUDT16L1, NUDT21, NUDT4, NUDT4B, NUDT5, NUDT7, NUFIP1, NUFIP2, NXF1, NXF2, NXF2B, NXF3, OAS1, OAS2, OAS3, OASL, PA2G4,
PABPC1, PABPC1L, PABPC1L2A, PABPC1L2B, PABPC3, PABPC4, PABPC4L, PABPC5, PABPN1, PABPN1L, PAPOLA, PAPOLB, PAPOLG, PARK7, PARN, PATL1, PATL2, PCBP1, PCBP2, PCBP3, PCBP4, PDCD4, PEG10, PHAX, PHF5A,
PIWIL1, PIWIL2, PIWIL3, PIWIL4, PKP1, PKP3, PNLDC1, PNO1, PNPT1, POLDIP3, POLR2G, POP1, POP4, POP5, POP7, PPARGC1A, PPARGC1B, PPIE, PPIL4, PPP1R10, PPP1R21, PPP1R8, PPRC1, PRKRA, PRPF31,
PRPF8, PSPC1, PTBP1, PTBP2, PTBP3, PTCD3, PTRH1, PUF60, PUM1, PUM2, PUM3, PYM1, QKI, RAD51AP1, RALY, RALYL, RAMAC, RANBP2, RAVER2, RBFOX1, RBFOX2, RBFOX3, RBM10, RBM11, RBM12,
RBM12B, RBM14, RBM15, RBM15B, RBM17, RBM18, RBM19, RBM20, RBM22, RBM23, RBM24, RBM25, RBM26, RBM27, RBM28, RBM3, RBM33, RBM34, RBM38, RBM39, RBM4, RBM41, RBM42, RBM43, RBM44,
RBM45, RBM46, RBM47, RBM48, RBM4B, RBM5, RBM6, RBM7, RBM8A, RBMS1, RBMS2, RBMS3, RBMX, RBMX2, RBMXL1, RBMXL2, RBMXL3, RBMY1A1, RBMY1B, RBMY1D, RBMY1E, RBMY1F, RBMY1J, RBPMS, RBPMS2,
RC3H1, RC3H2, RCC1L, RDM1, REDIC1, REXO5, RIDA, RIGI, RNASEL, RNMT, RNPC3, RNPS1, RO60, RPF1, RPL11, RPL12, RPL22, RPL23A, RPL35A, RPL37, RPL5, RPL7, RPL8, RPP14, RPP21,
RPP25, RPP30, RPP38, RPP40, RPS11, RPS18, RPS3, RPS4X, RPS4Y1, RPS4Y2, RPS9, RRP7A, RRP9, RTRAF, SAFB, SAFB2, SARNP, SART3, SCAF1, SCAF4, SCAF8, SDE2, SECISBP2, SEPSECS, SERBP1,
SETD1A, SETD1B, SF1, SF3B1, SF3B4, SF3B5, SF3B6, SFPQ, SFSWAP, SHFL, SIDT1, SIDT2, SIRT6, SKIC2, SLBP, SLFN11, SLIRP, SLTM, SMARCA4, SMN1, SMN2, SNRNP35, SNRNP70, SNRPA, SNRPA1,
SNRPB, SNRPB2, SNRPC, SNRPD3, SNRPE, SNRPF, SNRPG, SNRPN, SNU13, SNUPN, SON, SPEN, SPI1, SPOUT1, SRBD1, SRP14, SRP19, SRP54, SRP68, SRP9, SRRM1, SRRM2, SRRM4, SRSF1, SRSF10,
SRSF11, SRSF12, SRSF2, SRSF3, SRSF4, SRSF5, SRSF6, SRSF7, SRSF8, SRSF9, SSB, STAU1, STAU2, STRBP, SURF6, SYNCRIP, SYNJ1, SYNJ2, TAF15, TARBP1, TARBP2, TARDBP, TARS1, TDRD10, TDRD7,
TDRKH, TENT4B, TENT5C, TEP1, TEX13A, TFB1M, TFB2M, THOC1, THOC2, THOC3, THOC5, THOC6, THOC7, THUMPD2, THUMPD3, TIA1, TIAL1, TIMM50, TLR3, TNRC6A, TNRC6B, TNRC6C, TRA2A, TRA2B, TRDMT1,
TRIM21, TRIM71, TRIR, TRMT1, TRMT11, TRMT1L, TRMT2A, TRMU, TRNAU1AP, TRNT1, TSN, TST, TUT1, U2AF1, U2AF1L4, U2AF2, U2SURP, UHMK1, UNC50, UNK, UPF1, UPF2, UPF3A, UPF3B, USP36,
WDR43, WHR1, WRAP53, WT1, XPO1, XPO5, XPOT, XRN1, YARS1, YBX1, YBX2, YTHDC1, YTHDC2, YTHDF1, YTHDF2, YTHDF3, ZAR1, ZAR1L, ZBED4, ZBP1, ZBTB48, ZC3H10, ZC3H12A, ZC3H14, ZC3H4,
ZC3H7A, ZC3H8, ZC3HAV1, ZCCHC3, ZCRB1, ZFP36, ZFP36L1, ZFP36L2, ZFR, ZMAT3, ZNF346, ZNF385A, ZNF74, ZNFX1, ZRANB2, ZRSR2
